Gene list: negative regulation of membrane potential (GO:0045837)
Species: Drosophila melanogaster
Database: FlyEnrichr library GO Biological Process GeneRIF Predicted zscore
Set type: genes predicted for the term from their co-expression with genes already linked to it

Genes (52):
- AGO1 (Argonaute-1)
- Atg1 (Autophagy-related 1)
- BicD (Bicaudal D)
- chif (chiffon)
- chm (chameau)
- chn (charlatan)
- cno (canoe)
- crb (crumbs)
- Crtc (CREB-regulated transcription coactivator)
- da (daughterless)
- DCP2 (Decapping protein 2)
- Duox (Dual oxidase)
- east (enhanced adult sensory threshold)
- EcR (Ecdysone receptor)
- ewg (erect wing)
- Fcp1 (TFIIF-interacting CTD phosphatase)
- fs(1)h (female sterile (1) homeotic)
- ftz-f1 (ftz transcription factor 1)
- g (garnet)
- G9a (G9a)
- Gug (Grunge)
- Hcs (Holocarboxylase synthetase)
- inaE (inactivation no afterpotential E)
- Jarid2 (Jumonji, AT rich interactive domain 2)
- jing (jing)
- jvl (javelin-like)
- Kap3 (Kinesin associated protein 3)
- mahe (maheshvara)
- ovo (ovo)
- Pc (Polycomb)
- pcs (parcas)
- PDZ-GEF (PDZ domain-containing guanine nucleotide exchange factor)
- Psi (P-element somatic inhibitor)
- psq (pipsqueak)
- Ptp4E (Protein tyrosine phosphatase 4E)
- pum (pumilio)
- raptor (raptor)
- RhoGAPp190 (Rho GTPase activating protein p190)
- rt (rotated abdomen)
- S (Star)
- sdk (sidekick)
- Set8 (SET domain containing 8)
- skd (skuld)
- SRPK (SR Protein Kinase)
- ssp2 (short spindle 2)
- stx (stuxnet)
- Sxl (Sex lethal)
- tay (tay bridge)
- Tnks (tankyrase)
- Ubr3 (Ubr3 ubiquitin ligase)
- wde (windei)
- zld (zelda)
